Phenotype: Dilatation of an abdominal artery
Species: Homo sapiens
Database: Human Phenotype Ontology gene annotations
Description: Abnormal outpouching or sac-like dilatation in an artery that originates from the abdominal aorta.
Identifier: HP:0002636
Parent terms: is a Vascular dilatation; is a Abnormal systemic arterial morphology
Child terms with annotated genes: Dilatation of mesenteric artery (2); Dilatation of celiac artery (2)

Genes with this phenotype in their diseases (1):
- TNXB (tenascin XB): Classical-like Ehlers-Danlos syndrome type 1 (ORPHA:230839, occasional)

Further genes annotated to more specific terms (3):
TGFBR2 COL5A1 ENG
